Organism: Macaca mulatta
Source: Gene Ontology annotations
Aspect: cellular component
Evidence codes: IEA electronic annotation

Genes annotated directly (2):
- EEA1 (early endosome antigen 1): located in, IEA
- SLC9A6 (solute carrier family 9 member A6): located in, IEA

GO term: axonal spine
A spine that originates from the axon, usually from the initial segment.
Identifier: GO:0044308
Synonyms: axon spine
Parent terms: is a neuron spine; part of axon
